Organism: Homo sapiens
Source: Enrichr library Rummagene signatures
Set type: gene sets mined from supplementary tables of open-access papers
Resource: https://rummagene.com/

Labelled up (47):
E2F7, E2F8, RARG, GRHL2, SMAD4, SOX10, EBF1, CCDC169-SOHLH2, ESRRA, RARB, RARA, ESRRB, TCF3, SNAI3, MTF1, TFAP2B, KLF10, SOX18, PAX1, NR2F2, NR5A1, ZNF274, RXRG, NFKB1, RXRB,
NR4A2, ARNT, SNAI1, TCF12, ZNF148, PKNOX1, ASCL1, ZNF263, KLF13, RXRA, TCF4, SMAD3, PAX5, TFCP2, SMAD2, OVOL2, NFE2, THRB, ZNF282, CTCFL, HIF1A, SOHLH2

Set: PMC9860170-mmc2.xlsx-4 - PSCAN Up With age-Unnamed 5
Study: PMC9860170
